Organism: Rattus norvegicus
Source: Rat Genome Database disease ontology annotations
Evidence codes: ISO sequence orthology

Genes annotated directly (1):
- Sufu (SUFU negative regulator of hedgehog signaling): ISO from ClinVar PMID:16294371

Further genes annotated to more specific terms (4):
- Creb1 (cAMP responsive element binding protein 1)
- Mfhas1 (multifunctional ROCO family signaling regulator 1)
- Ppargc1a (PPARG coactivator 1 alpha)
- Recql4 (RecQ like helicase 4)

Disease: undifferentiated sarcoma
This a heterogeneous group of uncommon soft tissue sarcomas that do not show an identifiable line of differentiation using currently available technologies. This is a diagnosis of exclusion and includes undifferentiated pleomorphic sarcoma (also known as malignant fibrous histiocytoma), undifferentiated spindle cell sarcoma, undifferentiated round cell sarcoma, and undifferentiated epithelioid sarcoma.
Identifier: DOID:9006050
Synonyms: Unclassified Soft Tissue Sarcoma; Undifferentiated/Unclassified Sarcoma; Undifferentiated/Unclassified Soft Tissue Sarcoma; Undifferentiated Soft Tissue Sarcoma; USTS
Parent terms: is a sarcoma
Child terms with annotated genes: malignant fibrous histiocytoma (4)
